PD134836
Homo sapiens, Probes & Drugs

Targets (5):
- F10 (coagulation factor X): covalent
- F2 (coagulation factor II, thrombin): biochemical pActivity 4.7
- PLAT (plasminogen activator, tissue type): biochemical pActivity 5.4
- PLAU (plasminogen activator, urokinase): covalent; biochemical pActivity 7.17
- PLG (plasminogen): biochemical pActivity 5.92
